Organism: Homo sapiens
Source: GenCC gene-disease validity submissions

Genes (1):
- PIGW (phosphatidylinositol glycan anchor biosynthesis class W): moderate (autosomal recessive, Ambry Genetics); strong (autosomal recessive, Labcorp Genetics (formerly Invitae)) PMID:24367057 PMID:27626616; limited (autosomal recessive, G2P) PMID:24367057; strong (autosomal recessive, PanelApp Australia) PMID:24367057 PMID:27626616

Disease: hyperphosphatasia with intellectual disability syndrome 5
Identifier: MONDO:0014457
